# PINK1

Organism: Homo sapiens
Source: Harmonizome dataset Kinase Library Serine Threonine Kinome Atlas
Set type: kinase
Association: substrate-kinase associations from high-thorughput phosphoproteomics data
Measurement: protein phosphorylation by PSPA

PTEN induced putative kinase 1. This gene encodes a serine/threonine protein kinase that localizes to mitochondria. It is thought to protect cells from stress-induced mitochondrial dysfunction. Mutations in this gene cause one form of autosomal recessive early-onset Parkinson disease. [provided by RefSeq, Jul 2008] (NCBI Entrez Gene Database, 65018)

Genes (100):
- PPP1R8 (protein phosphatase 1 regulatory subunit 8)
- PLEKHG4 (pleckstrin homology and RhoGEF domain containing G4)
- EIF2B3 (eukaryotic translation initiation factor 2B subunit gamma)
- SRSF7 (serine and arginine rich splicing factor 7)
- AKAP8 (A-kinase anchoring protein 8)
- DPF2 (double PHD fingers 2)
- PRKAG2 (protein kinase AMP-activated non-catalytic subunit gamma 2)
- ELAVL4 (ELAV like RNA binding protein 4)
- ELAVL1 (ELAV like RNA binding protein 1)
- ELAVL2 (ELAV like RNA binding protein 2)
- ZNF280D (zinc finger protein 280D)
- RRN3 (RNA polymerase I transcription factor RRN3)
- IMMT (inner membrane mitochondrial protein)
- MYO3A (myosin IIIA)
- VRK1 (VRK serine/threonine kinase 1)
- FBXO6 (F-box protein 6)
- ACIN1 (apoptotic chromatin condensation inducer 1)
- PPP4R3B (protein phosphatase 4 regulatory subunit 3B)
- SULT1A3 (sulfotransferase family 1A member 3)
- NOL4 (nucleolar protein 4)
- PPP1R18 (protein phosphatase 1 regulatory subunit 18)
- MAP7D1 (MAP7 domain containing 1)
- MLXIP (MLX interacting protein)
- IKBKB (inhibitor of nuclear factor kappa B kinase subunit beta)
- ERBIN (erbb2 interacting protein)
- RAB11FIP5 (RAB11 family interacting protein 5)
- SHROOM1 (shroom family member 1)
- SRPK1 (SRSF protein kinase 1)
- SRPK3 (SRSF protein kinase 3)
- SRPK2 (SRSF protein kinase 2)
- STMN1 (stathmin 1)
- CEP164 (centrosomal protein 164)
- RBL2 (RB transcriptional corepressor like 2)
- PDS5B (PDS5 cohesin associated factor B)
- OTUD5 (OTU deubiquitinase 5)
- SATB2 (SATB homeobox 2)
- CARMIL1 (capping protein regulator and myosin 1 linker 1)
- HCFC1 (host cell factor C1)
- PBRM1 (polybromo 1)
- FARP2 (FERM, ARH/RhoGEF and pleckstrin domain protein 2)
- PHKA1 (phosphorylase kinase regulatory subunit alpha 1)
- UBXN7 (UBX domain protein 7)
- ATAD2B (ATPase family AAA domain containing 2B)
- CCNT1 (cyclin T1)
- PCBP2 (poly(rC) binding protein 2)
- PCBP1 (poly(rC) binding protein 1)
- SERBP1 (SERPINE1 mRNA binding protein 1)
- SOCS6 (suppressor of cytokine signaling 6)
- ABHD11 (abhydrolase domain containing 11)
- UBN1 (ubinuclein 1)
- SLC18A2 (solute carrier family 18 member A2)
- OCIAD1 (OCIA domain containing 1)
- TMEM134 (transmembrane protein 134)
- ATRX (ATRX chromatin remodeler)
- AFAP1L1 (actin filament associated protein 1 like 1)
- TDRD12 (tudor domain containing 12)
- CDK11A (cyclin dependent kinase 11A)
- CDK11B (cyclin dependent kinase 11B)
- CNOT12 (CCR4-NOT transcription complex subunit 12)
- RGS13 (regulator of G protein signaling 13)
- SRRM2 (serine/arginine repetitive matrix 2)
- UNCX (UNC homeobox)
- USP36 (ubiquitin specific peptidase 36)
- RPAIN (RPA interacting protein)
- ZNF837 (zinc finger protein 837)
- SMPD4 (sphingomyelin phosphodiesterase 4)
- ABI1 (abl interactor 1)
- SLC7A6 (solute carrier family 7 member 6)
- SIPA1L2 (signal induced proliferation associated 1 like 2)
- EDC3 (enhancer of mRNA decapping 3)
- CYTH3 (cytohesin 3)
- DCK (deoxycytidine kinase)
- CD28 (CD28 molecule)
- NCOA2 (nuclear receptor coactivator 2)
- LMNA (lamin A/C)
- CDCA7L (cell division cycle associated 7 like)
- SET (SET nuclear proto-oncogene)
- CENPL (centromere protein L)
- EZH2 (enhancer of zeste 2 polycomb repressive complex 2 subunit)
- CEP57 (centrosomal protein 57)
- CHD1 (chromodomain helicase DNA binding protein 1)
- CHD7 (chromodomain helicase DNA binding protein 7)
- TIPIN (TIMELESS interacting protein)
- TRIM41 (tripartite motif containing 41)
- STRADA (STE20 related adaptor alpha)
- MKI67 (marker of proliferation Ki-67)
- EFR3B (EFR3 homolog B)
- EFR3A (EFR3 homolog A)
- SLX9 (SLX9 ribosome biogenesis factor)
- WDHD1 (WD repeat and HMG-box DNA binding protein 1)
- LAD1 (ladinin 1)
- BAG6 (BAG cochaperone 6)
- TMPO (thymopoietin)
- CANX (calnexin)
- IPO4 (importin 4)
- KAZN (kazrin, periplakin interacting protein)
- QSER1 (glutamine and serine rich 1)
- USPL1 (ubiquitin specific peptidase like 1)
- SETD1B (SET domain containing 1B, histone lysine methyltransferase)
- IRS2 (insulin receptor substrate 2)
